Organism: Homo sapiens
Source: ChEA3 tissue library, prostate
Content: genes co-expressed with the factor in samples of this tissue

Co-expressed genes (300):
RNF24, S1PR2, ATAD3C, TTC28, CNOT6L, BTBD7P1, DOCK7, PAQR8, LMOD3, ZC3H8, UBE2W, FOXP1, HEPACAM, RP11-44M6.3, FLVCR1, TPH1, LRRC69, CNNM2, RP11-38O23.4, BICC1, GDPGP1, FBXL18, RPSAP48, NEGR1, RNF168,
ME2, TNFSF13B, RIPOR2, WIPF2, FAM184B, HNRNPA1P54, MOG, ZNF419, TNPO1, NEDD9, ZNF397, SLITRK4, NPM1P40, NEUROD2, MLLT3, HYCC1, KCNJ15, YIPF4, FAABTP, PCDHGA10, USP8, RP4-569D19.5, NEUROD1, LRAT, AC092933.4,
PLCE1, TRIM13, ABL2, SSTR2, SHOX, BMPR1B, KCNJ2, GOLM2, PPARA, SLC13A5, RP11-157L3.11, CXCL14, SOX11, LCMT2, ZNG1C, BTN3A2, RRP15, SP100, PSG2, GPR82, INTS6, MTND1P32, ZNF26, MTND2P2, RO60,
STRIP2, NABP1, MED28, RAB12, SPDYA, YAF2, RASGEF1B, ZNF121, AC097721.1, FLRT2, KIN, MTATP6P20, PARD6B, RP11-325O24.5, RP11-1264N5.1, LRRTM2, INO80D, MAP3K2, LHFPL5, RGPD6, RORA, MTCYBP32, RP5-1052M9.1, PHC3, GMFB,
SOS1, MAVS, CD226, CLEC2D, RBMS3, IKZF2, AC092881.1, MTND2P26, CEP85L, TAS2R30, RNF152, REL, LRP2BP, EFCAB13, STK17B, RUFY3, SLC2A3, COX6CP6, TET2, HLA-DQA1, AL596220.1, FBXL2, IDH2, MBD5, ABI2,
CD302, GPRIN3, ZEB2, ATXN7, ACSM2B, ELF2, PHACTR2, BRWD3, TCP11L2, RP11-33B1.1, AC073333.1, USP53, ATXN1, ADAM10, TIAM2, PPIAL4G, HOOK3, PLEKHA3, PARP8, ANKRD44, RP3-415N12.1, FER, BMP2K, DMTF1, CACNA1D,
ADAM28, ETF1P2, PLA2R1, HACD4, SINHCAFP3, SHPRH, ALPK1, KRABD5, POU5F2, LRRN3, BRAF, CRYBG3, BBIP1, ARL17B, NDUFV3, TVP23C, MPV17L, N4BP2L2, MTND4P15, CBLB, ANKRD50, ABCA5, POC1B, SHROOM4, CARINH,
GPR183, NDUFS5P1, AC009060.1, ZNF292, AP1M1, KANSL1L, PDE11A, RP11-474L11.5, SLC68A2P, REV3L, LDLRAD4, RP11-225N10.3, AC073065.3, GSAP, RP11-1023L17.1, ALDH7A1P2, MAML2, ATF7IP, TTC14, RICTOR, RGPD5, GPATCH2L, ARID1B, COA1, IL6ST,
ZNF493, PREX2, USP45, RAD54L2, ANKLE1, BAZ2B, HECA, USP34, PDE7A, RP11-226E21.4, PLEKHA5, NCALD, DDX3P1, KLF3, PLAGL1, MYO9A, CHD9, RESF1, SMG1, RP11-437B10.1, TCF4, AGO3, CFAP44, VMP1, MPDZ,
RNF180, RP11-814E24.1, MDM4, MEF2A, ZNF562, STX7, RNF217, ANKRD12, FOXO1, NOTCH2NLA, CENPC, ARL17A, CREBRF, GREM1, UBN2, MTCO3P19, APOL6, BLTP1, AL136097.1, ATAD2B, LATS1, CPLANE1, ZBTB20, RBMS1, NIPBL,
HIPK3, GPM6B, RC3H1, LPP, USF3, PGAP1, FAM133B, VPS13C, PLEKHA1, TATDN1P1, SLMAP, CYLD, RP11-9J18.1, RP11-174N3.4, NFKBIZ, BCL2, ANKRD54, MARVELD2, WDR27, MARCHF1, NHSL2, ZNF587B, DPY19L2P1, RP11-274B21.1, ZNF655,
MFSD1P1, AC069063.1, THADA, AOPEP, RBM47, TAB3, ALG13, AMN1, SPATA6L, NME9, KCNJ3, KIAA0825, EPC2, AC009022.1, SLF2, GAB1, SYTL4, AC008810.1, AL135745.1, CFLAR, DNASE1, PIEZO2, ARIH1, SLC35E3, LHFPL6

Transcription factor: SKIL (SKI like proto-oncogene)
